Organism: Homo sapiens
Source: miEAA, GO Annotations indirect mature

microRNAs (211):
hsa-let-7a-5p, hsa-let-7b-5p, hsa-miR-1-3p, hsa-miR-101-3p, hsa-miR-101-5p, hsa-miR-105-5p, hsa-miR-1178-5p, hsa-miR-1199-5p, hsa-miR-1207-5p, hsa-miR-122-5p, hsa-miR-124-3p, hsa-miR-1249-5p, hsa-miR-1276, hsa-miR-1302, hsa-miR-132-3p, hsa-miR-1343-5p, hsa-miR-136-3p, hsa-miR-136-5p, hsa-miR-139-3p, hsa-miR-142-3p, hsa-miR-142-5p, hsa-miR-144-3p, hsa-miR-146a-5p, hsa-miR-148a-3p, hsa-miR-152-3p,
hsa-miR-155-5p, hsa-miR-16-1-3p, hsa-miR-16-5p, hsa-miR-181a-2-3p, hsa-miR-181a-5p, hsa-miR-1827, hsa-miR-183-3p, hsa-miR-186-5p, hsa-miR-193b-3p, hsa-miR-193b-5p, hsa-miR-194-5p, hsa-miR-199a-3p, hsa-miR-200a-3p, hsa-miR-206, hsa-miR-210-3p, hsa-miR-2110, hsa-miR-2114-3p, hsa-miR-2115-3p, hsa-miR-216a-5p, hsa-miR-218-5p, hsa-miR-221-3p, hsa-miR-222-3p, hsa-miR-223-3p, hsa-miR-224-3p, hsa-miR-224-5p,
hsa-miR-24-3p, hsa-miR-26a-5p, hsa-miR-26b-5p, hsa-miR-300, hsa-miR-30a-3p, hsa-miR-30a-5p, hsa-miR-30c-5p, hsa-miR-30d-3p, hsa-miR-30e-3p, hsa-miR-31-5p, hsa-miR-3117-5p, hsa-miR-3122, hsa-miR-3127-3p, hsa-miR-3133, hsa-miR-3148, hsa-miR-3150a-3p, hsa-miR-3163, hsa-miR-3175, hsa-miR-3190-5p, hsa-miR-320a-3p, hsa-miR-323a-3p, hsa-miR-329-3p, hsa-miR-335-5p, hsa-miR-338-3p, hsa-miR-338-5p,
hsa-miR-34a-5p, hsa-miR-34b-3p, hsa-miR-3609, hsa-miR-361-5p, hsa-miR-3612, hsa-miR-362-3p, hsa-miR-3622b-5p, hsa-miR-365a-3p, hsa-miR-365b-3p, hsa-miR-3662, hsa-miR-3664-3p, hsa-miR-3665, hsa-miR-3686, hsa-miR-369-3p, hsa-miR-374a-3p, hsa-miR-374a-5p, hsa-miR-374b-5p, hsa-miR-374c-5p, hsa-miR-377-3p, hsa-miR-381-3p, hsa-miR-3913-5p, hsa-miR-3929, hsa-miR-3934-5p, hsa-miR-3943, hsa-miR-3973,
hsa-miR-3978, hsa-miR-423-5p, hsa-miR-425-3p, hsa-miR-425-5p, hsa-miR-4252, hsa-miR-4260, hsa-miR-4298, hsa-miR-4311, hsa-miR-4323, hsa-miR-4433a-3p, hsa-miR-4438, hsa-miR-4478, hsa-miR-450a-2-3p, hsa-miR-450b-3p, hsa-miR-4649-3p, hsa-miR-4668-5p, hsa-miR-4694-3p, hsa-miR-4695-5p, hsa-miR-4713-5p, hsa-miR-4720-3p, hsa-miR-4722-5p, hsa-miR-4724-5p, hsa-miR-4735-5p, hsa-miR-4736, hsa-miR-4744,
hsa-miR-4763-3p, hsa-miR-4768-3p, hsa-miR-4775, hsa-miR-4779, hsa-miR-483-3p, hsa-miR-484, hsa-miR-485-5p, hsa-miR-500b-3p, hsa-miR-506-5p, hsa-miR-5089-5p, hsa-miR-509-3p, hsa-miR-510-5p, hsa-miR-520d-5p, hsa-miR-520g-3p, hsa-miR-520h, hsa-miR-522-3p, hsa-miR-524-5p, hsa-miR-542-3p, hsa-miR-548aa, hsa-miR-548ah-5p, hsa-miR-548ao-5p, hsa-miR-548ap-3p, hsa-miR-548ax, hsa-miR-548az-5p, hsa-miR-548c-3p,
hsa-miR-548t-3p, hsa-miR-548t-5p, hsa-miR-5572, hsa-miR-5584-5p, hsa-miR-5585-5p, hsa-miR-5587-5p, hsa-miR-5692b, hsa-miR-5692c, hsa-miR-570-3p, hsa-miR-5700, hsa-miR-574-3p, hsa-miR-576-5p, hsa-miR-580-5p, hsa-miR-582-5p, hsa-miR-583, hsa-miR-586, hsa-miR-590-3p, hsa-miR-6074, hsa-miR-6124, hsa-miR-624-3p, hsa-miR-629-3p, hsa-miR-650, hsa-miR-6504-3p, hsa-miR-6507-3p, hsa-miR-651-3p,
hsa-miR-6513-3p, hsa-miR-6513-5p, hsa-miR-652-3p, hsa-miR-655-3p, hsa-miR-665, hsa-miR-6715a-3p, hsa-miR-6728-5p, hsa-miR-6751-3p, hsa-miR-6756-3p, hsa-miR-6757-3p, hsa-miR-6763-5p, hsa-miR-6767-3p, hsa-miR-6769a-3p, hsa-miR-6797-5p, hsa-miR-6807-5p, hsa-miR-6808-5p, hsa-miR-6810-5p, hsa-miR-6823-3p, hsa-miR-6825-5p, hsa-miR-6857-5p, hsa-miR-6867-3p, hsa-miR-6884-5p, hsa-miR-6893-5p, hsa-miR-7-5p, hsa-miR-7150,
hsa-miR-7151-3p, hsa-miR-7160-5p, hsa-miR-744-5p, hsa-miR-769-3p, hsa-miR-7853-5p, hsa-miR-885-5p, hsa-miR-892c-5p, hsa-miR-9-5p, hsa-miR-939-5p, hsa-miR-940, hsa-miR-98-5p

microRNA set: hepatocyte growth factor receptor signaling pathway (GO:0048012)
